epsilon DNA polymerase complex
Drosophila melanogaster, Gene Ontology annotations

A heterotetrameric DNA polymerase complex that catalyzes processive DNA synthesis in the absence of PCNA, but is further stimulated in the presence of PCNA. The complex contains a large catalytic subunit and three small subunits, and is best characterized in Saccharomyces, in which the subunits are named Pol2p, Dpb2p, Dpb3p, and Dpb4p. Some evidence suggests that DNA polymerase epsilon is the leading strand polymerase; it is also involved in nucleotide-excision repair and mismatch repair.

Identifier: GO:0008622
Synonyms: DNA polymerase epsilon complex
Parent terms: is a DNA polymerase complex; is a nuclear protein-containing complex; part of nuclear chromosome
Aspect: cellular component
Evidence codes: IBA biological aspect of ancestor; IEA electronic annotation; IPI physical interaction; ISS sequence or structural similarity; NAS non-traceable author statement

Genes annotated directly (4):
- Chrac-14 (Chromatin accessibility complex 14kD protein): part of, NAS PMID:31933406; ISS; IBA
- PolE2 (DNA polymerase epsilon subunit 2): part of, IPI with PolE1 PMID:15135399; NAS PMID:31933406; IEA; IBA
- PolE1 (DNA polymerase epsilon subunit 1): part of, IPI with PolE2 PMID:15135399; NAS PMID:31933406; IEA; IBA
- PolE4 (DNA polymerase epsilon subunit 4): part of, NAS PMID:31933406; ISS; IBA
